# Barr body

Organism: Macaca mulatta
Source: Gene Ontology annotations
Aspect: cellular component
Evidence codes: IBA biological aspect of ancestor; IEA electronic annotation

A structure found in a female mammalian cell containing an unpaired X chromosome that has become densely heterochromatic, silenced and localized at the nuclear periphery.

Genes annotated directly (4):
- LRIF1 (ligand dependent nuclear receptor interacting factor 1): located in, IEA
- MACROH2A1 (macroH2A.1 histone): located in, IEA
- MACROH2A2 (macroH2A.2 histone): located in, IEA
- SMCHD1 (structural maintenance of chromosomes flexible hinge domain containing 1): located in, IEA | is active in, IBA

Identifier: GO:0001740
Parent terms: is a nuclear chromosome; is a X chromosome
